# maturity-onset diabetes of the young type 11

Organism: Xenopus laevis
Source: Alliance of Genome Resources disease annotations
Evidence codes: IEA electronic annotation

A maturity-onset diabetes of the young that has material basis in heterozygous mutation in the BLK gene on chromosome 8p23-p22.

Associated genes (1):
- blk.L (BLK proto-oncogene, Src family tyrosine kinase L homeolog): implicated via orthology, IEA based on BLK (Hsa)

Identifier: DOID:0111109
Synonyms: BLK-related condition; MODY11
Parent terms: is a maturity-onset diabetes of the young
